Gene group: Unclassified alcohol dehydrogenases (nadp-dependent) (AKR-U)
Species: Drosophila melanogaster
Database: FlyBase gene groups
Identifier: FBgg0001690
Parent terms: subgroup of Alcohol dehydrogenases (nadp-dependent) (AKR)

Members (3):
- Drat (Death resistor Adh domain containing target)
- Hk (Hyperkinetic)
- rdhB (retinol dehydrogenase B)
